# cement gland development

Organism: Xenopus laevis
Source: Gene Ontology annotations
Aspect: biological process
Evidence codes: IMP mutant phenotype

The process whose specific outcome is the progression of the cement gland over time, from its formation to the mature structure. The cement gland is a simple mucus-secreting organ positioned at the anterior of amphibious embryos. The cement gland attaches the newly hatched embryo to a support before the hatchling can swim well or feed.

Genes annotated directly (5):
- ag1.S (anterior gradient 1 S homeolog): acts upstream of or within, IMP PMID:9533957
- edil3.L (EGF like repeats and discoidin domains 3 L homeolog): acts upstream of or within, IMP PMID:20823067
- foxi1.L (forkhead box I1 L homeolog): acts upstream of or within, IMP PMID:17229765
- map3k10.L (mitogen-activated protein kinase kinase kinase 10 L homeolog): acts upstream of or within, IMP PMID:12591241
- pak3.L (p21 protein (Cdc42/Rac)-activated kinase 3 L homeolog): acts upstream of or within, IMP PMID:12456650

Shown not to apply (1):
- ag1.L (anterior gradient 1 L homeolog): acts upstream of or within, IMP PMID:9533957

Identifier: GO:0071570
Parent terms: is a gland development
